GO term: lncRNA-mediated post-transcriptional gene silencing
Species: Mus musculus
Database: Gene Ontology annotations
Description: A post-transcriptional gene silencing pathway in which regulatory long noncoding RNAs (lncRNAs) elicit silencing of specific target genes, often miRNAs or mRNAs.
Identifier: GO:0000512
Parent terms: is a regulatory ncRNA-mediated post-transcriptional gene silencing
Aspect: biological process
Evidence codes: IMP mutant phenotype

Genes annotated directly (1):
- Elavl1 (ELAV like RNA binding protein 1): involved in, IMP PMID:22841487
